Organism: Candida albicans SC5314
Source: Candida Genome Database phenotype annotations

Genes whose perturbation gives this phenotype (1):
- GCS1 (glutamate--cysteine ligase): null, homozygous diploid, classical genetics PMID:20966090; null, homozygous diploid, classical genetics PMID:14706824

Phenotype: auxotrophy (glutathione)
Parent terms: is a auxotrophy
